Organism: Schizosaccharomyces pombe
Source: PomBase single-locus phenotype annotations (part 1 of 2)

Genes whose perturbation gives this phenotype (898):
- abo1: abo1delta (deletion, cell growth assay) PMID:37787768
- aca1: aca1delta (deletion, cell growth assay) PMID:37787768
- ace2: ace2delta (deletion, cell growth assay) PMID:37787768
- ada2: ada2delta (deletion, cell growth assay) PMID:37787768
- ade10 (bifunctional IMP cyclohydrolase/phosphoribosylaminoimidazolecarboxamideformyltransferase): ade10delta (deletion, cell growth assay) PMID:37787768
- ade2: ade2delta (deletion, cell growth assay) PMID:37787768
- ade3: ade3delta (deletion, cell growth assay) PMID:37787768
- ade4: ade4delta (deletion, cell growth assay) PMID:37787768
- ade5: ade5delta (deletion, cell growth assay) PMID:37787768
- ade7: ade7delta (deletion, cell growth assay) PMID:37787768
- ade8: ade8delta (deletion, cell growth assay) PMID:37787768
- adh1: adh1delta (deletion, cell growth assay) PMID:37787768
- agl1: agl1delta (deletion, cell growth assay) PMID:37787768
- ago1: ago1delta (deletion, cell growth assay) PMID:37787768
- aim21: aim21delta (deletion, cell growth assay) PMID:37787768
- aim22: aim22delta (deletion, cell growth assay) PMID:37787768
- air1 (TRAMP complex zinc knuckle subunit Air1): air1delta (deletion, cell growth assay) PMID:37787768
- alg3: alg3delta (deletion, cell growth assay) PMID:37787768
- alg5: alg5delta (deletion, cell growth assay) PMID:37787768
- alg6: alg6delta (deletion, cell growth assay) PMID:37787768
- alm1: alm1delta (deletion, cell growth assay) PMID:37787768
- alp14: alp14delta (deletion, cell growth assay) PMID:37787768
- alp31: alp31delta (deletion, cell growth assay) PMID:37787768
- alp7: alp7delta (deletion, cell growth assay) PMID:37787768
- aly2: aly2delta (deletion, cell growth assay) PMID:37787768
- amt2: amt2delta (deletion, cell growth assay) PMID:37787768
- ani1: ani1delta (deletion, cell growth assay) PMID:37787768
- apl2 (AP-1 adaptor complex beta subunit Apl2): apl2delta (deletion, cell growth assay) PMID:37787768
- apl4: apl4delta (deletion, cell growth assay) PMID:37787768
- apl5: apl5delta (deletion, cell growth assay) PMID:37787768
- apl6: apl6delta (deletion, cell growth assay) PMID:37787768
- apm3: apm3delta (deletion, cell growth assay) PMID:37787768
- apq12: apq12delta (deletion, cell growth assay) PMID:37787768
- aps3: aps3delta (deletion, cell growth assay) PMID:37787768
- arb1: arb1delta (deletion, cell growth assay) PMID:37787768
- arb2: arb2delta (deletion, cell growth assay) PMID:37787768
- are2: are2delta (deletion, cell growth assay) PMID:37787768
- arg1: arg1delta (deletion, cell growth assay) PMID:37787768
- arg12: arg12delta (deletion, cell growth assay) PMID:37787768
- arg4: arg4delta (deletion, cell growth assay) PMID:37787768
- arg5: arg5delta (deletion, cell growth assay) PMID:37787768
- arg6: arg6delta (deletion, cell growth assay) PMID:37787768
- arp5: arp5delta (deletion, cell growth assay) PMID:37787768
- arp6: arp6delta (deletion, cell growth assay) PMID:37787768
- ash2: ash2delta (deletion, cell growth assay) PMID:37787768
- asp1: asp1delta (deletion, cell growth assay) PMID:37787768
- atd1: atd1delta (deletion, cell growth assay) PMID:37787768
- atf1: atf1delta (deletion, cell growth assay) PMID:37787768
- atg1: atg1delta (deletion, cell growth assay) PMID:37787768
- atg10: atg10delta (deletion, cell growth assay) PMID:37787768
- atg101: atg101delta (deletion, cell growth assay) PMID:37787768
- atg11: atg11delta (deletion, cell growth assay) PMID:37787768
- atg12: atg12delta (deletion, cell growth assay) PMID:37787768
- atg13: atg13delta (deletion, cell growth assay) PMID:37787768
- atg14: atg14delta (deletion, cell growth assay) PMID:37787768
- atg16: atg16delta (deletion, cell growth assay) PMID:37787768
- atg17: atg17delta (deletion, cell growth assay) PMID:37787768
- atg1801: atg1801delta (deletion, cell growth assay) PMID:37787768
- atg1802: atg1802delta (deletion, cell growth assay) PMID:37787768
- atg1803: atg1803delta (deletion, cell growth assay) PMID:37787768
- atg2: atg2delta (deletion, cell growth assay) PMID:37787768
- atg24: atg24delta (deletion, cell growth assay) PMID:37787768
- atg3: atg3delta (deletion, cell growth assay) PMID:37787768
- atg4: atg4delta (deletion, cell growth assay) PMID:37787768
- atg5: atg5delta (deletion, cell growth assay) PMID:37787768
- atg6: atg6delta (deletion, cell growth assay) PMID:37787768
- atg7: atg7delta (deletion, cell growth assay) PMID:37787768
- atg8 (autophagy-associated protein Atg8): atg8delta (deletion, cell growth assay) PMID:37787768
- atg9: atg9delta (deletion, cell growth assay) PMID:37787768
- ath1: ath1delta (deletion, cell growth assay) PMID:37787768
- atp10 (F1-F0 ATPase assembly protein): atp10delta (deletion, cell growth assay) PMID:37787768
- atp11: atp11delta (deletion, cell growth assay) PMID:37787768
- atp12 (F1-ATPase chaperone Atp12): atp12delta (deletion, cell growth assay) PMID:37787768
- atp16 (F1-ATPase delta subunit atp16): atp16delta (deletion, cell growth assay) PMID:37787768
- atp17: atp17delta (deletion, cell growth assay) PMID:37787768
- atp19: atp19delta (deletion, cell growth assay) PMID:37787768
- atp7: atp7delta (deletion, cell growth assay) PMID:37787768
- aut12: mon1delta (deletion, cell growth assay) PMID:37787768
- bcs1: bcs1delta (deletion, cell growth assay) PMID:37787768
- bdc1 (bromodomain-containing protein 1): bdc1delta (deletion, cell growth assay) PMID:37787768
- bdf2: bdf2delta (deletion, cell growth assay) PMID:37787768
- bem46 (palmitoyl-(protein) hydrolase): bem46delta (deletion, cell growth assay) PMID:37787768
- blt1: blt1delta (deletion, cell growth assay) PMID:37787768
- bot1: bot1delta (deletion, cell growth assay) PMID:37787768
- bro1: bro1delta (deletion, cell growth assay) PMID:37787768
- bsd1 (heavy metal ion homeostasis protein): bsd1delta (deletion, cell growth assay) PMID:37787768
- bub1: bub1delta (deletion, cell growth assay) PMID:37787768
- bud23: bud23delta (deletion, cell growth assay) PMID:37787768
- bun107 (WD repeat-containing protein): bun107delta (deletion, cell growth assay) PMID:37787768
- caa1: caa1delta (deletion, cell growth assay) PMID:37787768
- caf1 (CCR4-NOT core DEDD family RNase subunit Caf1): caf1delta (deletion, cell growth assay) PMID:37787768
- cap1: cap1delta (deletion, cell growth assay) PMID:37787768
- cay1: cay1delta (deletion, cell growth assay) PMID:37787768
- cbf11: cbf11delta (deletion, cell growth assay) PMID:37787768
- cbp3: cbp3delta (deletion, cell growth assay) PMID:37787768
- cbp8: cbp8delta (deletion, cell growth assay) PMID:37787768
- ccc2: ccc2delta (deletion, cell growth assay) PMID:37787768
- ccq1: ccq1delta (deletion, cell growth assay) PMID:37787768
- cdc73: cdc73delta (deletion, cell growth assay) PMID:37787768
- cdm1: cdm1delta (deletion, cell growth assay) PMID:37787768
- cgi121: cgi121delta (deletion, cell growth assay) PMID:37787768
- cgs2: cgs2delta (deletion, cell growth assay) PMID:37787768
- chl1: chl1delta (deletion, cell growth assay) PMID:37787768
- cho1: cho1delta (deletion, cell growth assay) PMID:37787768
- cho2: cho2delta (deletion, cell growth assay) PMID:37787768
- chz1: chz1delta (deletion, cell growth assay) PMID:37787768
- cid14: cid14delta (deletion, cell growth assay) PMID:37787768
- cig1: cig1delta (deletion, cell growth assay) PMID:37787768
- ckb1: ckb1delta (deletion, cell growth assay) PMID:37787768
- cki2: cki2delta (deletion, cell growth assay) PMID:37787768
- cld1 (cardiolipin-specific phospholipase Cld1): SPAC6G10.03cdelta (deletion, cell growth assay) PMID:37787768
- clr5 (silencing factor Clr5): clr5delta (deletion, cell growth assay) PMID:37787768
- cmc2: cmc1delta (deletion, cell growth assay) PMID:37787768
- cmr2: cmr2delta (deletion, cell growth assay) PMID:37787768
- coa2: coa2delta (deletion, cell growth assay) PMID:37787768
- coa3: coa3delta (deletion, cell growth assay) PMID:37787768
- coa5: coa5delta (deletion, cell growth assay) PMID:37787768
- coa6: coa6delta (deletion, cell growth assay) PMID:37787768
- coq11: coq11delta (deletion, cell growth assay) PMID:37787768
- coq12: coq12delta (deletion, cell growth assay) PMID:37787768
- coq4: coq4delta (deletion, cell growth assay) PMID:37787768
- coq5: coq5delta (deletion, cell growth assay) PMID:37787768
- coq6: coq6delta (deletion, cell growth assay) PMID:37787768
- coq7: coq7delta (deletion, cell growth assay) PMID:37787768
- coq8: coq8delta (deletion, cell growth assay) PMID:37787768
- coq9: coq9delta (deletion, cell growth assay) PMID:37787768
- cox12: cox12delta (deletion, cell growth assay) PMID:37787768
- cox13: cox13delta (deletion, cell growth assay) PMID:37787768
- cox16: cox16delta (deletion, cell growth assay) PMID:37787768
- cox17: cox17delta (deletion, cell growth assay) PMID:37787768
- cox20: cox20delta (deletion, cell growth assay) PMID:37787768
- cox4: cox4delta (deletion, cell growth assay) PMID:37787768
- cox5: cox5delta (deletion, cell growth assay) PMID:37787768
- cpc2: cpc2delta (deletion, cell growth assay) PMID:37787768
- cpp1: cpp1delta (deletion, cell growth assay) PMID:37787768
- crb2 (DNA repair protein): crb2delta (deletion, cell growth assay) PMID:37787768
- csc4: csc4delta (deletion, cell growth assay) PMID:37787768
- csm1: csm1delta (deletion, cell growth assay) PMID:37787768
- csn2: csn2delta (deletion, cell growth assay) PMID:37787768
- css1: css1delta (deletion, cell growth assay) PMID:37787768
- ctl1: ctl1delta (deletion, cell growth assay) PMID:37787768
- ctp1: ctp1delta (deletion, cell growth assay) PMID:37787768
- ctr4: ctr4delta (deletion, cell growth assay) PMID:37787768
- ctr6: ctr6delta (deletion, cell growth assay) PMID:37787768
- cue1: cue1delta (deletion, cell growth assay) PMID:37787768
- cuf1: cuf1delta (deletion, cell growth assay) PMID:37787768
- cul3: cul3delta (deletion, cell growth assay) PMID:37787768
- cul4: cul4delta (deletion, cell growth assay) PMID:37787768
- cum1: cum1delta (deletion, cell growth assay) PMID:37787768
- cwf12: cwf12delta (deletion, cell growth assay) PMID:37787768
- cwf14: cwf14delta (deletion, cell growth assay) PMID:37787768
- cwf29: cwf29delta (deletion, cell growth assay) PMID:37787768
- cxr1: cxr1delta (deletion, cell growth assay) PMID:37787768
- cyb502: cyb502delta (deletion, cell growth assay) PMID:37787768
- cyc1 (cytochrome c): cyc1delta (deletion, cell growth assay) PMID:37787768
- cyc2: cyc2delta (deletion, cell growth assay) PMID:37787768
- cyc3: cyc3delta (deletion, cell growth assay) PMID:37787768
- cyp9: cyp9delta (deletion, cell growth assay) PMID:37787768
- cyr1: cyr1delta (deletion, cell growth assay) PMID:37787768
- cys11: cys11delta (deletion, cell growth assay) PMID:37787768
- dak2: dak2delta (deletion, cell growth assay) PMID:37787768
- dap1: dap1delta (deletion, cell growth assay) PMID:37787768
- dbl3: dbl3delta (deletion, cell growth assay) PMID:37787768
- dbp7: dbp7delta (deletion, cell growth assay) PMID:37787768
- dbr1: dbr1delta (deletion, cell growth assay) PMID:37787768
- ddb1: ddb1delta (deletion, cell growth assay) PMID:37787768
- def1 (RNAPII degradation factor Def1): def1delta (deletion, cell growth assay) PMID:37787768
- deg1: deg1delta (deletion, cell growth assay) PMID:37787768
- dhm1: dhm1delta (deletion, cell growth assay) PMID:37787768
- dhx29 (ATP-dependent RNA/DNA helicase): dhx29delta (deletion, cell growth assay) PMID:37787768
- dia4: dia4delta (deletion, cell growth assay) PMID:37787768
- did2 (ESCRT III complex subunit Did2): did2delta (deletion, cell growth assay) PMID:37787768
- did4: did4delta (deletion, cell growth assay) PMID:37787768
- dis2: dis2delta (deletion, cell growth assay) PMID:37787768
- dis32: dis32delta (deletion, cell growth assay) PMID:37787768
- dml1: dml1delta (deletion, cell growth assay) PMID:37787768
- dnt1 (nucleolar protein Dnt1): dnt1delta (deletion, cell growth assay) PMID:37787768
- dot2: dot2delta (deletion, cell growth assay) PMID:37787768
- dph3: dph3delta (deletion, cell growth assay) PMID:37787768
- dsc1: dsc1delta (deletion, cell growth assay) PMID:37787768
- dss1: dss1delta (deletion, cell growth assay) PMID:37787768
- eaf7: eaf7delta (deletion, cell growth assay) PMID:37787768
- eca39: eca39delta (deletion, cell growth assay) PMID:37787768
- ecl3: ecl3delta (deletion, cell growth assay) PMID:37787768
- ecm33: ecm33delta (deletion, cell growth assay) PMID:37787768
- efr3: efr3delta (deletion, cell growth assay) PMID:37787768
- elf1: elf1delta (deletion, cell growth assay) PMID:37787768
- ell1: ell1delta (deletion, cell growth assay) PMID:37787768
- elp2: elp2delta (deletion, cell growth assay) PMID:37787768
- elp3: elp3delta (deletion, cell growth assay) PMID:37787768
- elp4: elp4delta (deletion, cell growth assay) PMID:37787768
- elp5: elp5delta (deletion, cell growth assay) PMID:37787768
- ely5: ely5delta (deletion, cell growth assay) PMID:37787768
- emc1: emc1delta (deletion, cell growth assay) PMID:37787768
- emc3: emc3delta (deletion, cell growth assay) PMID:37787768
- emc6: emc6delta (deletion, cell growth assay) PMID:37787768
- emc7: emc7delta (deletion, cell growth assay) PMID:37787768
- eme1: eme1delta (deletion, cell growth assay) PMID:37787768
- emi5 (succinate dehydrogenase subunit Emi5): sdh5delta (deletion, cell growth assay) PMID:37787768
- emr1: emr1delta (deletion, cell growth assay) PMID:37787768
- ent3: ent3delta (deletion, cell growth assay) PMID:37787768
- ept1: ept1delta (deletion, cell growth assay) PMID:37787768
- erd2: erd2delta (deletion, cell growth assay) PMID:37787768
- erg5: erg5delta (deletion, cell growth assay) PMID:37787768
- erj5: erj5delta (deletion, cell growth assay) PMID:37787768
- erp2: erp2delta (deletion, cell growth assay) PMID:37787768
- erp5 (COPII-coated vesicle-associated protein Erp5/Erp6): erp5delta (deletion, cell growth assay) PMID:37787768
- erv14: erv14delta (deletion, cell growth assay) PMID:37787768
- erv29: erv29delta (deletion, cell growth assay) PMID:37787768
- etr1 (enoyl-acyl-carrier-protein reductase etr1): etr1delta (deletion, cell growth assay) PMID:37787768
- exo70: exo70delta (deletion, cell growth assay) PMID:37787768
- fab1: fab1delta (deletion, cell growth assay) PMID:37787768
- fep1: fep1delta (deletion, cell growth assay) PMID:37787768
- fex2: fex2delta (deletion, cell growth assay) PMID:37787768
- fft2: fft2delta (deletion, cell growth assay) PMID:37787768
- fft3: fft3delta (deletion, cell growth assay) PMID:37787768
- fhn1 (eisosome assembly protein Fhn1): fhn1delta (deletion, cell growth assay) PMID:37787768
- fil1 (zf-GATA type transcription factor): fil1delta (deletion, cell growth assay) PMID:37787768
- fim1: fim1delta (deletion, cell growth assay) PMID:37787768
- fin1: fin1delta (deletion, cell growth assay) PMID:37787768
- fip1: fip1delta (deletion, cell growth assay) PMID:37787768
- fis1: fis1delta (deletion, cell growth assay) PMID:37787768
- fkh1 (FKBP-type peptidyl-prolyl cis-trans isomerase Fkh1): fkh1delta (deletion, cell growth assay) PMID:37787768
- flx1: flx1delta (deletion, cell growth assay) PMID:37787768
- fmc1: fmc1delta (deletion, cell growth assay) PMID:37787768
- fmt1: fmt1delta (deletion, cell growth assay) PMID:37787768
- for3: for3delta (deletion, cell growth assay) PMID:37787768
- fra3: fra3delta (deletion, cell growth assay) PMID:37787768
- fsf1: fsf1delta (deletion, cell growth assay) PMID:37787768
- fsh2: fsh2delta (deletion, cell growth assay) PMID:37787768
- fsv1: fsv1delta (deletion, cell growth assay) PMID:37787768
- ftp105 (Ubp5 interacting protein Ftp10): hid1delta (deletion, cell growth assay) PMID:37787768
- gaf1: gaf1delta (deletion, cell growth assay) PMID:37787768
- gar2: gar2delta (deletion, cell growth assay) PMID:37787768
- gcn1: gcn1delta (deletion, cell growth assay) PMID:37787768
- gcn5: gcn5delta (deletion, cell growth assay) PMID:37787768
- gcs1: gcs1delta (deletion, cell growth assay) PMID:37787768
- gdh1: gdh1delta (deletion, cell growth assay) PMID:37787768
- gdh2: gdh2delta (deletion, cell growth assay) PMID:37787768
- gef1: gef1delta (deletion, cell growth assay) PMID:37787768
- gem1: gem1delta (deletion, cell growth assay) PMID:37787768
- gep3: gep3delta (deletion, cell growth assay) PMID:37787768
- get1: get1delta (deletion, cell growth assay) PMID:37787768
- get2: get2delta (deletion, cell growth assay) PMID:37787768
- get4: get4delta (deletion, cell growth assay) PMID:37787768
- gga22: gga22delta (deletion, cell growth assay) PMID:37787768
- ght8: ght8delta (deletion, cell growth assay) PMID:37787768
- gid10: gid10delta (deletion, cell growth assay) PMID:37787768
- gid2: gid2delta (deletion, cell growth assay) PMID:37787768
- git1: git1delta (deletion, cell growth assay) PMID:37787768
- git11: git11delta (deletion, cell growth assay) PMID:37787768
- git3: git3delta (deletion, cell growth assay) PMID:37787768
- git5: git5delta (deletion, cell growth assay) PMID:37787768
- glc8: glc8delta (deletion, cell growth assay) PMID:37787768
- gld1: gld1delta (deletion, cell growth assay) PMID:37787768
- gmh4 (alpha-1,2-galactosyltransferase Gmh4): gmh4delta (deletion, cell growth assay) PMID:37787768
- gnr1: gnr1delta (deletion, cell growth assay) PMID:37787768
- gon7: gon7delta (deletion, cell growth assay) PMID:37787768
- gor2: gor2delta (deletion, cell growth assay) PMID:37787768
- gos1: gos1delta (deletion, cell growth assay) PMID:37787768
- gpa1: gpa1delta (deletion, cell growth assay) PMID:37787768
- gpa2: gpa2delta (deletion, cell growth assay) PMID:37787768
- gpd1: gpd1delta (deletion, cell growth assay) PMID:37787768
- gpd2 (glycerol-3-phosphate dehydrogenase Gpd2): gpd2delta (deletion, cell growth assay) PMID:37787768
- gpp74: gpp74delta (deletion, cell growth assay) PMID:37787768
- gpx1: gpx1delta (deletion, cell growth assay) PMID:37787768
- grn1 (GTPase Grn1): grn1delta (deletion, cell growth assay) PMID:37787768
- grp1: grp1delta (deletion, cell growth assay) PMID:37787768
- gsa1: gsa1delta (deletion, cell growth assay) PMID:37787768
- gsf1: gsf1delta (deletion, cell growth assay) PMID:37787768
- gsk3: gsk3delta (deletion, cell growth assay) PMID:37787768
- gsk31 (serine/threonine protein kinase Gsk31): gsk31delta (deletion, cell growth assay) PMID:37787768
- gst1: gst1delta (deletion, cell growth assay) PMID:37787768
- gst2: gst2delta (deletion, cell growth assay) PMID:37787768
- gst4: gst4delta (deletion, cell growth assay) PMID:37787768
- gtr1 (Gtr1/RagA G protein Gtr1): gtr1delta (deletion, cell growth assay) PMID:37787768
- gyp1: gyp1delta (deletion, cell growth assay) PMID:37787768
- gyp10: gyp10delta (deletion, cell growth assay) PMID:37787768
- gyp2: gyp2delta (deletion, cell growth assay) PMID:37787768
- gyp7: gyp7delta (deletion, cell growth assay) PMID:37787768
- hal3: hal3delta (deletion, cell growth assay) PMID:37787768
- hem14: hem14delta (deletion, cell growth assay) PMID:37787768
- hhf2: hhf2delta (deletion, cell growth assay) PMID:37787768
- hhp1: hhp1delta (deletion, cell growth assay) PMID:37787768
- hhp2: hhp2delta (deletion, cell growth assay) PMID:37787768
- hip1: hip1delta (deletion, cell growth assay) PMID:37787768
- hip3: hip3delta (deletion, cell growth assay) PMID:37787768
- his1: his1delta (deletion, cell growth assay) PMID:37787768
- his2: his2delta (deletion, cell growth assay) PMID:37787768
- his3: his3delta (deletion, cell growth assay) PMID:37787768
- his5: his5delta (deletion, cell growth assay) PMID:37787768
- his6: his6delta (deletion, cell growth assay) PMID:37787768
- his7: his7delta (deletion, cell growth assay) PMID:37787768
- hit1: hit1delta (deletion, cell growth assay) PMID:37787768
- hmt2: hmt2delta (deletion, cell growth assay) PMID:37787768
- hnt1: hnt1delta (deletion, cell growth assay) PMID:37787768
- hob1: hob1delta (deletion, cell growth assay) PMID:37787768
- hom6 (homoserine dehydrogenase): hom6delta (deletion, cell growth assay) PMID:37787768
- hos2 (class 1 histone deacetylase Hos2): hos2delta (deletion, cell growth assay) PMID:37787768
- hpt1: hpt1delta (deletion, cell growth assay) PMID:37787768
- hse1 (ESCRT-0 subunit protein HSE1): hse1delta (deletion, cell growth assay) PMID:37787768
- hsp3101: hsp3101delta (deletion, cell growth assay) PMID:37787768
- hus5: hus5delta (deletion, cell growth assay) PMID:37787768
- hva22: hva22delta (deletion, cell growth assay) PMID:37787768
- idh1: idh1delta (deletion, cell growth assay) PMID:37787768
- idn1: idn1delta (deletion, cell growth assay) PMID:37787768
- ilv1: ilv1delta (deletion, cell growth assay) PMID:37787768
- ilv3: ilv3delta (deletion, cell growth assay) PMID:37787768
- ilv5: ilv5delta (deletion, cell growth assay) PMID:37787768
- img2: img2delta (deletion, cell growth assay) PMID:37787768
- imp1 (importin alpha family nuclear import signal receptor adaptor Imp1): imp1delta (deletion, cell growth assay) PMID:37787768
- imp2: imp2delta (deletion, cell growth assay) PMID:37787768
- imt1: imt1delta (deletion, cell growth assay) PMID:37787768
- imt2: imt2delta (deletion, cell growth assay) PMID:37787768
- inh1: inh1delta (deletion, cell growth assay) PMID:37787768
- inp53: inp53delta (deletion, cell growth assay) PMID:37787768
- ipk1: ipk1delta (deletion, cell growth assay) PMID:37787768
- ips1: ips1delta (deletion, cell growth assay) PMID:37787768
- irc6: irc6delta (deletion, cell growth assay) PMID:37787768
- isp3: isp3delta (deletion, cell growth assay) PMID:37787768
- isu1: isu1delta (deletion, cell growth assay) PMID:37787768
- itr1: itr1delta (deletion, cell growth assay) PMID:37787768
- jac1 (DNAJ domain-containing protein Jac1): jac1delta (deletion, cell growth assay) PMID:37787768
- kap113: kap113delta (deletion, cell growth assay) PMID:37787768
- kap114: kap114delta (deletion, cell growth assay) PMID:37787768
- ker1: ker1delta (deletion, cell growth assay) PMID:37787768
- kgd1: kgd1delta (deletion, cell growth assay) PMID:37787768
- kgd2: kgd2delta (deletion, cell growth assay) PMID:37787768
- kgd4: kgd4delta (deletion, cell growth assay) PMID:37787768
- kin1: kin1delta (deletion, cell growth assay) PMID:37787768
- knh4: knh4delta (deletion, cell growth assay) PMID:37787768
- kri1: kri1delta (deletion, cell growth assay) PMID:37787768
- ksp1: ksp1delta (deletion, cell growth assay) PMID:37787768
- kti12: kti12delta (deletion, cell growth assay) PMID:37787768
- lam2: lam2delta (deletion, cell growth assay) PMID:37787768
- lat1: lat1delta (deletion, cell growth assay) PMID:37787768
- leu1 (3-isopropylmalate dehydrogenase): leu1delta (deletion, cell growth assay) PMID:37787768
- leu2: leu2delta (deletion, cell growth assay) PMID:37787768
- leu3: leu3delta (deletion, cell growth assay) PMID:37787768
- leu5: leu5delta (deletion, cell growth assay) PMID:37787768
- lip2: lip2delta (deletion, cell growth assay) PMID:37787768
- liz1: liz1delta (deletion, cell growth assay) PMID:37787768
- lon1: lon1delta (deletion, cell growth assay) PMID:37787768
- loz1 (zf-C2H2 type transcription factor): loz1delta (deletion, cell growth assay) PMID:37787768
- lsb4: lsb4delta (deletion, cell growth assay) PMID:37787768
- lsc2: lsc2delta (deletion, cell growth assay) PMID:37787768
- lsm1: lsm1delta (deletion, cell growth assay) PMID:37787768
- ltc1: ltc1delta (deletion, cell growth assay) PMID:37787768
- lvs1: lvs1delta (deletion, cell growth assay) PMID:37787768
- lys12: lys12delta (deletion, cell growth assay) PMID:37787768
- lys2: lys2delta (deletion, cell growth assay) PMID:37787768
- lys3: lys3delta (deletion, cell growth assay) PMID:37787768
- lys4: lys4delta (deletion, cell growth assay) PMID:37787768
- mac1: mac1delta (deletion, cell growth assay) PMID:37787768
- mal1: mal1delta (deletion, cell growth assay) PMID:37787768
- mbx1: mbx1delta (deletion, cell growth assay) PMID:37787768
- mcs4: mcs4delta (deletion, cell growth assay) PMID:37787768
- mde4: mde4delta (deletion, cell growth assay) PMID:37787768
- med18 (mediator complex subunit Med18): med18delta (deletion, cell growth assay) PMID:37787768
- med20: med20delta (deletion, cell growth assay) PMID:37787768
- med6 (mediator complex subunit Med6): med6delta (deletion, cell growth assay) PMID:37787768
- mei3 (meiosis inducing protein Mei3;protein Mei3): mei3delta (deletion, cell growth assay) PMID:37787768
- met1: met1delta (deletion, cell growth assay) PMID:37787768
- met10: met10delta (deletion, cell growth assay) PMID:37787768
- met11: met11delta (deletion, cell growth assay) PMID:37787768
- met16: met16delta (deletion, cell growth assay) PMID:37787768
- met3: met3delta (deletion, cell growth assay) PMID:37787768
- met6: met6delta (deletion, cell growth assay) PMID:37787768
- met8: met8delta (deletion, cell growth assay) PMID:37787768
- meu22: meu22delta (deletion, cell growth assay) PMID:37787768
- meu23: meu23delta (deletion, cell growth assay) PMID:37787768
- meu31: meu31delta (deletion, cell growth assay) PMID:37787768
- meu32: meu32delta (deletion, cell growth assay) PMID:37787768
- meu7 (alpha-amylase 4): meu7delta (deletion, cell growth assay) PMID:37787768
- mga2 (IPT/TIG ankyrin repeat-containing transcription regulator): mga2delta (deletion, cell growth assay) PMID:37787768
- mgr2: mgr2delta (deletion, cell growth assay) PMID:37787768
- mhf1: mhf1delta (deletion, cell growth assay) PMID:37787768
- mhf2: mhf2delta (deletion, cell growth assay) PMID:37787768
- mic10: mic10delta (deletion, cell growth assay) PMID:37787768
- mic60 (MICOS complex subunit Mic60): mic60delta (deletion, cell growth assay) PMID:37787768
- mid1: mid1delta (deletion, cell growth assay) PMID:37787768
- mim1: mim1delta (deletion, cell growth assay) PMID:37787768
- mkh1: mkh1delta (deletion, cell growth assay) PMID:37787768
- mks1: mks1delta (deletion, cell growth assay) PMID:37787768
- mkt1: mkt1delta (deletion, cell growth assay) PMID:37787768
- mlo1: mlo1delta (deletion, cell growth assay) PMID:37787768
- mmd1 (deoxyhypusine hydroxylase): mmd1delta (deletion, cell growth assay) PMID:37787768
- mmp1: mmp1delta (deletion, cell growth assay) PMID:37787768
- mmp2: mmp2delta (deletion, cell growth assay) PMID:37787768
- mms1: mms1delta (deletion, cell growth assay) PMID:37787768
- mms2: mms2delta (deletion, cell growth assay) PMID:37787768
- mpa1: mpa1delta (deletion, cell growth assay) PMID:37787768
- mpc2: mpc2delta (deletion, cell growth assay) PMID:37787768
- mpr1: mpr1delta (deletion, cell growth assay) PMID:37787768
- mre11: mre11delta (deletion, cell growth assay) PMID:37787768
- mrf1: mrf1delta (deletion, cell growth assay) PMID:37787768
- mrh5: mrh5delta (deletion, cell growth assay) PMID:37787768
- mrl1: mrl1delta (deletion, cell growth assay) PMID:37787768
- mrpl1: mrpl1delta (deletion, cell growth assay) PMID:37787768
- mrpl39: mrpl39delta (deletion, cell growth assay) PMID:37787768
- mrpl50: mrpl50delta (deletion, cell growth assay) PMID:37787768
- mrx21: mrx21delta (deletion, cell growth assay) PMID:37787768
- msa1: msa1delta (deletion, cell growth assay) PMID:37787768
- msc1: msc1delta (deletion, cell growth assay) PMID:37787768
- msd1: msd1delta (deletion, cell growth assay) PMID:37787768
- msh1: msh1delta (deletion, cell growth assay) PMID:37787768
- mss1 (GTPase mss1): mss1delta (deletion, cell growth assay) PMID:37787768
- mss116 (ATP-dependent RNA helicase Mss116): mss116delta (deletion, cell growth assay) PMID:37787768
- mtd1: mtd1delta (deletion, cell growth assay) PMID:37787768
- mtf2: mtf2delta (deletion, cell growth assay) PMID:37787768
- mtg1: mtg1delta (deletion, cell growth assay) PMID:37787768
- mtq2 (eRF1 methyltransferase Mtq2): mtq2delta (deletion, cell growth assay) PMID:37787768
- mug112: mug112delta (deletion, cell growth assay) PMID:37787768
- mug123: mug123delta (deletion, cell growth assay) PMID:37787768
- mug124: mug124delta (deletion, cell growth assay) PMID:37787768
- mug15: mug15delta (deletion, cell growth assay) PMID:37787768
- mug150: mug150delta (deletion, cell growth assay) PMID:37787768
- mug165: mug165delta (deletion, cell growth assay) PMID:37787768
- mug178: mug178delta (deletion, cell growth assay) PMID:37787768
- mug24: mug24delta (deletion, cell growth assay) PMID:37787768
- mug57: mug57delta (deletion, cell growth assay) PMID:37787768
- mug62: mug62delta (deletion, cell growth assay) PMID:37787768
- mug68: mug68delta (deletion, cell growth assay) PMID:37787768
- mug8 (protein mug8): mug8delta (deletion, cell growth assay) PMID:37787768
- mug98: mug98delta (deletion, cell growth assay) PMID:37787768
- mus7: mus7delta (deletion, cell growth assay) PMID:37787768
- mus81: mus81delta (deletion, cell growth assay) PMID:37787768
- nap1: nap1delta (deletion, cell growth assay) PMID:37787768
- nap2: nap2delta (deletion, cell growth assay) PMID:37787768
- nas2 (26S proteasome regulatory particle assembly protein): nas2delta (deletion, cell growth assay) PMID:37787768
- nat2: nat2delta (deletion, cell growth assay) PMID:37787768
- nbl1: nbl1delta (deletion, cell growth assay) PMID:37787768
- nbs1: nbs1delta (deletion, cell growth assay) PMID:37787768
- nde1: nde1delta (deletion, cell growth assay) PMID:37787768
- nem1: nem1delta (deletion, cell growth assay) PMID:37787768
- nem2: nem2delta (deletion, cell growth assay) PMID:37787768
- nep2: nep2delta (deletion, cell growth assay) PMID:37787768
- new20: new20delta (deletion, cell growth assay) PMID:37787768
- new25: new25delta (deletion, cell growth assay) PMID:37787768
- nfs1: nfs1delta (deletion, cell growth assay) PMID:37787768
- ngg1: ngg1delta (deletion, cell growth assay) PMID:37787768
- nif1: nif1delta (deletion, cell growth assay) PMID:37787768
- nnt1: efm7delta (deletion, cell growth assay) PMID:37787768
- nop16: nop16delta (deletion, cell growth assay) PMID:37787768
- nop52: nop52delta (deletion, cell growth assay) PMID:37787768
- not11: not11delta (deletion, cell growth assay) PMID:37787768
- npc2 (phosphatidylglycerol/phosphatidylinositol transfer protein): npc2delta (deletion, cell growth assay) PMID:37787768
- npp106: npp106delta (deletion, cell growth assay) PMID:37787768
- npr2: npr2delta (deletion, cell growth assay) PMID:37787768
- nrk1: nrk1delta (deletion, cell growth assay) PMID:37787768
- ntp1: ntp1delta (deletion, cell growth assay) PMID:37787768
- ntu1: ntu1delta (deletion, cell growth assay) PMID:37787768
- nup124: nup124delta (deletion, cell growth assay) PMID:37787768
- nup60: nup60delta (deletion, cell growth assay) PMID:37787768
- nus1: nus1delta (deletion, cell growth assay) PMID:37787768
- nvj2: nvj2delta (deletion, cell growth assay) PMID:37787768
- oct1: oct1delta (deletion, cell growth assay) PMID:37787768
- ofd1: ofd1delta (deletion, cell growth assay) PMID:37787768
- oga1: oga1delta (deletion, cell growth assay) PMID:37787768

Phenotype: decreased cell population growth on lysine and proline nitrogen source
A vegetative cell population growth phenotype in which cell growth is decreased relative to normal in a medium containing lysine and proline as  nitrogen sources.
Identifier: FYPO:0009091
Synonyms: decreased vegetative cell growth on lysine and proline nitrogen source
Parent terms: is a decreased vegetative cell population growth
